# Bacterial Endocarditis

Organism: Homo sapiens
Source: DisGeNET, all sources
Class: Disease or Syndrome

Score 0.1 to 0.3 (6):
GATA4, GATA6, PRKAR1A, NR2F2, SMUG1, CRELD1

Score below 0.1, mostly text-mined (62):
SLC9A6 FN1 CRP IL6 VWF AQP9 ARSD F2 FCGR2A IL10 INSRR ITGA2B TNF APOA1 CALCA CASP9 SERPINH1 ACE DCR DNASE1 ENO1 F3 F5 GAPDH GPI
ICAM1 IL1B ITGB3 LBP MMP12 MTM1 SERPINA5 PCYT1A PLG PTH S100A11 CCL2 CCL4 SELE SSRP1 TLR1 TLR2 TLR4 TYROBP UROD CCDC6 ABCG2 TLR6 CNMD ADAMTS13
MCF2L2 IL23A TREM1 CHPT1 MAVS MANEA DHDDS NLRP6 CYP4V2 LINC01672 TST1 CERNA3

UMLS: C0014121
